GO term: cAMP-dependent protein kinase inhibitor activity
Species: Caenorhabditis elegans
Database: Gene Ontology annotations
Description: Binds to and stops, prevents or reduces the activity of a cAMP-dependent protein kinase.
Identifier: GO:0004862
Parent terms: is a cAMP-dependent protein kinase regulator activity; is a protein serine/threonine kinase inhibitor activity
Aspect: molecular function
Evidence codes: IBA biological aspect of ancestor; IEA electronic annotation

Genes annotated directly (2):
- K09E9.4 (NET domain-containing protein): enables, IEA; IBA
- kin-2 (cAMP-dependent protein kinase regulatory subunit): enables, IBA
